GO term: maltose metabolic process
Species: Saccharomyces cerevisiae S288C
Database: Gene Ontology annotations
Description: The chemical reactions and pathways involving the disaccharide maltose (4-O-alpha-D-glucopyranosyl-D-glucopyranose), an intermediate in the catabolism of glycogen and starch.
Identifier: GO:0000023
Synonyms: malt sugar metabolic process; malt sugar metabolism; maltose metabolism
Parent terms: is a disaccharide metabolic process
Child terms with annotated genes: maltose catabolic process (7)
Aspect: biological process
Evidence codes: IMP mutant phenotype

Genes annotated directly (1):
- ELM1 (serine/threonine protein kinase ELM1): acts upstream of or within, IMP PMID:34140941

Further genes annotated to more specific terms (7):
- IMA3 (oligo-1,6-glucosidase IMA3)
- MAL12 (alpha-glucosidase MAL12)
- IMA4 (oligo-1,6-glucosidase IMA4)
- IMA1 (oligo-1,6-glucosidase IMA1)
- IMA5 (oligo-1,6-glucosidase IMA5)
- IMA2 (oligo-1,6-glucosidase IMA2)
- MAL32 (alpha-glucosidase MAL32)
